# Friend leukemia

Organism: Homo sapiens
Source: Enrichr library DisGeNET
Set type: genes associated with a disease
Resource: https://www.disgenet.org

Genes (9):
SPI1, ETS1, NPTN, CEBPZ, FLII, FLI1, RUNX1, EPOR, EWSR1
